Compounds and their targets, DrugCentral
Organism: Onchocerca volvulus

ivermectin: Glutamate-gated chloride channel (GluClX; modulator; mechanism of action; ion channel)
moxidectin: Glutamate-gated chloride channel (GluClX; inhibitor; mechanism of action; ion channel)
